nephron tubule formation
Mus musculus, Gene Ontology annotations

The developmental process pertaining to the initial formation of a nephron tubule from unspecified parts. A nephron tubule is an epithelial tube that is part of the nephron, the functional part of the kidney.

Identifier: GO:0072079
Parent terms: is a embryonic epithelial tube formation; part of nephron tubule morphogenesis
Child terms with annotated genes: specification of nephron tubule identity (5); mesonephric tubule formation (13); metanephric nephron tubule formation (4)
Aspect: biological process
Evidence codes: IDA direct assay; IMP mutant phenotype

Genes annotated directly (2):
- Ctnnb1 (catenin beta 1): acts upstream of or within, IMP PMID:17537789
- Wnt6 (WNT family member 6): acts upstream of or within, IDA PMID:11948913

Further genes annotated to more specific terms (20):
Gata3, Gdnf, Grem1, Hes5, Hnf1b, Hs2st1, Irx1, Irx2, Irx3, Mir216a, Mir216b, Mir217, Nog, Osr1, Pax2, Pax8, Six1, Sox8, Sox9, Wnt9b
